Organism: Danio rerio
Source: Alliance of Genome Resources curated wild-type expression
Aspect: zebrafish anatomy

Genes expressed here (4):
- cdh10a (cadherin 10, type 2a (T2-cadherin)): (Pharyngula:Prim-15, RNA in situ) PMID:16488669
- cdh6 (cadherin 6): (Pharyngula:Prim-15, RNA in situ) PMID:16488669
- neurog1 (neurogenin 1): (Pharyngula:Prim-5, RNA in situ) PMID:16077091
- pax2a (paired box 2a): (Pharyngula:Prim-5, RNA in situ) PMID:17215310; (Pharyngula:Prim-5, immunohistochemistry) PMID:24358375

Structure: vagal placode 3
Epibranchial placode that gives rise to vagal ganglion 3.
Identifier: ZFA:0001299
Parent terms: is a epibranchial placode
